Gene set: inner mitochondrial membrane organization (GO:0007007)
Species: Caenorhabditis elegans
Database: WormEnrichr library Coexpression Predicted GO Biological Process 2018
Set type: genes predicted for the term from their co-expression with genes already linked to it

Genes (200):
Y82E9BR.3, trpp-5, cyn-13, sod-2, F52C12.2, nol-16, popl-4, tac-1, lmtr-2, csc-1, csn-5, mrpl-13, dnj-21, psme-3, ndua-7, tomm-20, rpl-38, lin-8, fkb-2, mrpl-55, lsm-6, mag-1, pbs-4, bud-31, hsb-1,
romo-1, coq-3, tin-44, T27E9.2, trx-4, mxl-1, lsm-5, fis-2, ndab-1, utp-11, Y53F4B.14, taf-10, taf-13, ddp-1, prdx-6, ndub-3, lsm-1, immp-1, mrpl-24, frh-1, mrpl-58, ubl-5, tin-9.1, phip-1, Y47D3A.21,
ned-8, Y39B6A.3, mrps-24, M02B7.2, B0336.13, exos-4.1, tin-10, cox-7C, R12E2.13, sdhd-1, ptps-1, arv-1, szy-2, set-29, Y48A6B.3, F25G6.8, F40A3.3, C07H6.2, F49C12.11, dbt-1, otub-1, snr-6, snr-1, mxl-2, sftb-6,
cox-17, Y37D8A.25, R07E4.3, nxt-1, dad-1, ife-2, Y116A8C.30, Y22D7AL.10, mrpl-23, mrpl-20, pbs-2, atp-5, Y39B6A.34, F32D8.13, Y57E12AL.6, snr-4, immp-2, mrpl-39, pas-6, arx-7, Y57A10A.29, ran-4, cfim-1, znf-593, mrpl-16,
cni-1, dlc-1, did-2, F35H10.5, mals-1, ZK512.4, mai-2, F56B3.11, ZK795.3, blos-4, emr-1, cox-6A, R02D3.8, lsm-4, har-1, F45H10.2, lgg-3, asg-1, garr-1, F53E10.6, pole-4, emc-6, C34C12.8, spcs-2, mrps-21,
mrps-16, sec-61.B, rnf-113, rsp-5, syx-4, emg-1, tin-13, lin-52, tmed-4, eif-6, vps-2, JC8.4, cri-3, cuc-1, pfd-1, pmlr-1, F37F2.2, dpy-30, ubc-18, rpb-7, gtf-2H4, cup-2, T13F2.2, ubc-14, phb-2,
ciao-1, nduf-6, mrps-18A, W04C9.2, arx-5, F53A3.7, rpc-11, sucl-2, dhfr-1, wdr-12, tppp-1, F29A7.6, natb-1, F26D11.1, cox-5A, dnj-9, mrps-12, snr-3, C47G2.3, sod-1, F44E2.6, rab-6.1, djr-1.1, vps-29, frg-1,
cpf-2, rfk-1, nduv-2, mtss-1, ndx-4, C14B9.10, F52B11.2, W09G3.8, C32E8.9, agt-1, Y57G11C.33, tipn-1, snu-13, serp-1.2, his-74, ubc-13, prx-14, tomm-7, rnf-5, snr-5, lsm-7, cks-1, cox-4, C43E11.9, C01G10.7
